microRNA set: GO0008417 fucosyltransferase activity
Species: Homo sapiens
Database: miEAA, miRWalk GO mature

microRNAs (10):
- hsa-miR-10b-5p
- hsa-miR-132-3p
- hsa-miR-16-5p
- hsa-miR-122-5p
- hsa-miR-148a-3p
- hsa-miR-124-3p
- hsa-miR-92b-3p
- hsa-miR-1180-3p
- hsa-miR-335-5p
- hsa-miR-199a-3p
